# SCF ubiquitin ligase complex (GO:0019005)

Organism: Caenorhabditis elegans
Source: WormEnrichr library GO Cellular Component AutoRIF
Set type: genes linked to the term through PubMed papers that mention both

Genes (87):
- ari-1.1 (E3 ubiquitin-protein ligase ari-1.1)
- atl-1 (Serine/threonine-protein kinase ATR;non-specific serine/threonine protein kinase)
- blmp-1 (B lymphocyte-induced maturation protein 1 homolog)
- cand-1 (Cullin-associated NEDD8-dissociated protein 1)
- cdc-48.1 (Transitional endoplasmic reticulum ATPase homolog 1)
- cdk-2 (Cyclin-dependent kinase 2;cyclin-dependent kinase)
- cdk-4 (Cyclin-dependent kinase 4 homolog)
- cdt-1 (CDT1 Geminin-binding domain-containing protein)
- chk-1 (Serine/threonine-protein kinase chk-1)
- cki-1 (Cyclin-dependent kinase inhibitor 1)
- cul-1 (Cullin-1)
- cul-2 (Cullin-2)
- cul-3 (Cullin family profile domain-containing protein;Cullin neddylation domain-containing protein;Cullin-3)
- cul-4 (Cullin-4)
- cul-5 (Cullin-5)
- cul-6 (Cullin-6)
- cyb-3 (G2/mitotic-specific cyclin-B3)
- cyd-1 (G1/S-specific cyclin-D)
- daf-12 (Nuclear hormone receptor HR3;Nuclear hormone receptor family member daf-12)
- daf-16 (Forkhead box protein O)
- daf-2 (Insulin-like receptor subunit beta;Protein kinase domain-containing protein;receptor protein-tyrosine kinase)
- ddb-1 (DNA damage-binding protein 1)
- dre-1 (F-box domain-containing protein;F-box protein dre-1)
- elb-1 (Ubiquitin-like domain-containing protein)
- elc-2 (Elongin-C)
- F15E6.3 (Glycine-rich cell wall structural protein)
- fbxb-3 (F-box domain-containing protein)
- fem-1 (Sex-determining protein fem-1)
- fem-3 (Sex-determination protein fem-3)
- figl-1 (AAA domain-containing protein;Fidgetin-like protein 1;Spastin/Vps4 C-terminal domain-containing protein)
- flcn-1 (Folliculin;Folliculin DENN domain-containing protein;UDENN FLCN/SMCR8-type domain-containing protein)
- fog-2 (F-box domain-containing protein)
- fos-1 (Transcription factor fos-1)
- fsn-1 (F-box/SPRY domain-containing protein 1)
- gld-1 (Female germline-specific tumor suppressor gld-1)
- glr-1 (Glutamate receptor 1)
- gsk-3 (Glycogen synthase kinase-3)
- hif-1 (Hypoxia-inducible factor 1;PAS domain-containing protein)
- htp-3 (HORMA domain-containing protein)
- ina-1 (Integrin alpha ina-1)
- jun-1 (BZIP domain-containing protein;Transcription factor jun-1)
- kel-8 (BACK domain-containing protein;BTB domain-containing protein;Kelch-like protein 8)
- kgb-1 (GLH-binding kinase 1)
- lig-4 (DNA ligase IV)
- lin-12 (lin-12/Notch intracellular domain)
- lin-23 (F-box domain-containing protein;F-box/WD repeat-containing protein lin-23)
- lin-29 (C2H2-type domain-containing protein;Zinc finger transcription factor lin-29)
- lin-35 (Retinoblastoma-like protein homolog lin-35)
- lrr-1 (PIF1/LRR1 pleckstrin homology domain-containing protein)
- mei-1 (Meiotic spindle formation protein mei-1)
- mei-2 (Meiotic spindle formation protein 2)
- mel-26 (Protein maternal effect lethal 26;Protein roadkill)
- mpk-1 (Mitogen-activated protein kinase mpk-1)
- ned-8 (Ubiquitin-like protein NEDD8)
- pat-4 (Integrin-linked protein kinase homolog pat-4)
- pha-1 (F-box domain-containing protein;FTH domain-containing protein)
- pod-1 (Coronin-7)
- rbx-1 (RING-box protein 1)
- rbx-2 (RING-box protein 2)
- rfl-1 (NEDD8-activating enzyme E1 catalytic subunit)
- rnf-1 (RING-type domain-containing protein)
- rpm-1 (E3 ubiquitin-protein ligase rpm-1)
- rpy-1 (43 kDa receptor-associated protein of the synapse homolog)
- scd-2 (ALK tyrosine kinase receptor homolog scd-2)
- sel-10 (F-box/WD repeat-containing protein sel-10)
- sel-12 (Presenilin sel-12)
- skn-1 (BZIP domain-containing protein;Protein skinhead-1)
- skp-1 (mammalian SKIP (Ski interacting protein) homolog)
- skpt-1 (F-box domain-containing protein)
- skr-1 (Skp1-related protein)
- skr-7 (Skp1-related protein)
- sup-35 (Regulator of microtubule dynamics protein 1)
- sup-36 (SUPpressor)
- sup-37 (C2H2-type domain-containing protein)
- syg-1 (Ig-like domain-containing protein;Synaptogenesis protein syg-1)
- tra-2 (Sex-determining transformer protein 2)
- ubc-1 (Ubiquitin-conjugating enzyme E2 1)
- ubc-12 (NEDD8-conjugating enzyme ubc-12)
- ubc-18 (Ubiquitin-conjugating enzyme E2 ubc-18)
- unc-29 (Acetylcholine receptor subunit beta-type unc-29)
- unc-5 (Netrin receptor unc-5)
- unc-52 (Basement membrane proteoglycan;Basement membrane-specific heparan sulfate proteoglycan core protein;Ig-like domain-containing protein)
- unc-97 (LIM domain-containing protein unc-97)
- vhl-1 (von Hippel-Lindau tumor suppressor homolog)
- wdr-23 (DDB1- and CUL4-associated factor 11 homolog)
- wdr-46 (WD repeat-containing protein 46)
- zyg-1 (putative serine/threonine-protein kinase zyg-1)
